Organism: Xenopus laevis
Source: Alliance of Genome Resources disease annotations
Evidence codes: IEA electronic annotation

Associated genes (1):
- mocs2.L: implicated via orthology, IEA based on MOCS2 (Hsa)

Disease: molybdenum cofactor deficiency type B
A molybdenum cofactor deficiency that has material basis in homozygous or compound heterozygous mutation in the MOCS2 gene on chromosome 5q11.
Identifier: DOID:0111163
Synonyms: combined deficiency of sulfite oxidase, xanthine dehydrogenase and aldehyde oxidase type B; MOCODB; MOCODB1; MOCOD type B; MOCS2-RELATED CONDITION; MOLYBDENUM COFACTOR DEFICIENCY B1
Parent terms: is a molybdenum cofactor deficiency
